# SMAD protein signal transduction

Organism: Homo sapiens
Source: miEAA, miRPathDB GO Biological process mature

microRNAs (18):
- hsa-miR-18a-5p
- hsa-miR-449a
- hsa-miR-34a-3p
- hsa-miR-130a-3p
- hsa-miR-146a-5p
- hsa-miR-27a-3p
- hsa-miR-200a-3p
- hsa-miR-422a
- hsa-miR-574-3p
- hsa-miR-128-3p
- hsa-miR-23b-5p
- hsa-miR-203a-3p
- hsa-miR-34a-5p
- hsa-miR-29b-3p
- hsa-miR-199a-5p
- hsa-miR-145-5p
- hsa-miR-4799-5p
- hsa-miR-205-5p
